Organism: Arabidopsis thaliana
Source: Gene Ontology annotations
Aspect: molecular function
Evidence codes: IBA biological aspect of ancestor

Genes annotated directly (1):
- AT5G28960: enables, IBA

GO term: alpha-(1->6)-fucosyltransferase activity
Catalysis of the transfer of an L-fucosyl group from GDP-beta-L-fucose to an acceptor molecule to form an alpha-(1->6) linkage.
Identifier: GO:0046921
Synonyms: alpha(1,6)-fucosyltransferase activity; alpha-(1,6)-fucosyltransferase activity; alpha-1,6-fucosyltransferase activity
Parent terms: is a fucosyltransferase activity
